# PPARGC1A (PPARG coactivator 1 alpha)

Organism: Homo sapiens
Source: TFLink, small- and large-scale evidence

Targets (102):
- ACAA1 (acetyl-CoA acyltransferase 1)
- ACYP1 (acylphosphatase 1)
- AHSA1 (activator of HSP90 ATPase activity 1)
- ALAS1 (5'-aminolevulinate synthase 1)
- ALB (albumin)
- ALDOB (aldolase, fructose-bisphosphate B)
- APOA5 (apolipoprotein A5)
- APOC3 (apolipoprotein C3)
- APTX (aprataxin)
- ATP5MC3 (ATP synthase membrane subunit c locus 3)
- BAG3 (BAG cochaperone 3)
- BST2 (bone marrow stromal cell antigen 2)
- CACYBP (calcyclin binding protein)
- CCDC117 (coiled-coil domain containing 117)
- CCND3 (cyclin D3)
- CCT3 (chaperonin containing TCP1 subunit 3)
- CCT4 (chaperonin containing TCP1 subunit 4)
- CHORDC1 (cysteine and histidine rich domain containing 1)
- CKS1B (CDC28 protein kinase regulatory subunit 1B)
- CKS2 (CDC28 protein kinase regulatory subunit 2)
- COMMD1 (copper metabolism domain containing 1)
- CRYZ (crystallin zeta)
- CSTPP1 (centriolar satellite-associated tubulin polyglutamylase complex regulator 1)
- CTSH (cathepsin H)
- CYP2C9 (cytochrome P450 family 2 subfamily C member 9)
- CYP4F12 (cytochrome P450 family 4 subfamily F member 12)
- CYP7A1 (cytochrome P450 family 7 subfamily A member 1)
- DDX39B (DExD-box helicase 39B)
- DNAJA1 (DnaJ heat shock protein family (Hsp40) member A1)
- DNAJB6 (DnaJ heat shock protein family (Hsp40) member B6)
- DNASE1 (deoxyribonuclease 1)
- ELL (elongation factor for RNA polymerase II)
- ESRRA (estrogen related receptor alpha)
- FASTKD5 (FASTK mitochondrial RNA regulator 5)
- FBXO15 (F-box protein 15)
- FEM1B (fem-1 homolog B)
- FKBP4 (FKBP prolyl isomerase 4)
- FOXJ1 (forkhead box J1)
- GTF3C3 (general transcription factor IIIC subunit 3)
- HIKESHI (heat shock protein nuclear import factor hikeshi)
- HMGB1 (high mobility group box 1)
- HPD (4-hydroxyphenylpyruvate dioxygenase)
- HSD11B2 (hydroxysteroid 11-beta dehydrogenase 2)
- HSP90AA1 (heat shock protein 90 alpha family class A member 1)
- HSP90AB1 (heat shock protein 90 alpha family class B member 1)
- HSPA1A (heat shock protein family A (Hsp70) member 1A)
- HSPA1B (heat shock protein family A (Hsp70) member 1B)
- HSPA1L (heat shock protein family A (Hsp70) member 1 like)
- HSPA8 (heat shock protein family A (Hsp70) member 8)
- HSPB9 (heat shock protein family B (small) member 9)
- HSPD1 (heat shock protein family D (Hsp60) member 1)
- HSPE1 (heat shock protein family E (Hsp10) member 1)
- HSPE1-MOB4 (HSPE1-MOB4 readthrough)
- HSPH1 (heat shock protein family H (Hsp110) member 1)
- IL32 (interleukin 32)
- KAT2A (lysine acetyltransferase 2A)
- KRABD2 (KRAB domain containing 2)
- MED9 (mediator complex subunit 9)
- MFN2 (mitofusin 2)
- MGST2 (microsomal glutathione S-transferase 2)
- MLYCD (malonyl-CoA decarboxylase)
- MORC4 (MORC family CW-type zinc finger 4)
- MRPL15 (mitochondrial ribosomal protein L15)
- MRPL18 (mitochondrial ribosomal protein L18)
- MRPS6 (mitochondrial ribosomal protein S6)
- MTFR1L (mitochondrial fission regulator 1 like)
- MVB12A (multivesicular body subunit 12A)
- NDUFB9 (NADH:ubiquinone oxidoreductase subunit B9)
- NOP58 (NOP58 ribonucleoprotein)
- NRSN2 (neurensin 2)
- OTC (ornithine transcarbamylase)
- PCBD1 (pterin-4 alpha-carbinolamine dehydratase 1)
- PCK2 (phosphoenolpyruvate carboxykinase 2, mitochondrial)
- PGAM5 (PGAM family member 5, mitochondrial serine/threonine protein phosphatase)
- POLR3E (RNA polymerase III subunit E)
- PTGES3 (prostaglandin E synthase 3)
- PWWP3A (PWWP domain containing 3A, DNA repair factor)
- RAB5IF (RAB5 interacting factor)
- RAP2A (RAP2A, member of RAS oncogene family)
- SERPINH1 (serpin family H member 1)
- SHC1 (SHC adaptor protein 1)
- SLC25A6 (solute carrier family 25 member 6)
- SLC5A3 (solute carrier family 5 member 3)
- ST13 (ST13 Hsp70 interacting protein)
- STIP1 (stress induced phosphoprotein 1)
- TCP1 (t-complex 1)
- TEKT1 (tektin 1)
- TIMM21 (translocase of inner mitochondrial membrane 21)
- TRA2B (transformer 2 beta homolog)
- TSACC (TSSK6 activating cochaperone)
- TSR2 (TSR2 ribosome maturation factor)
- TYW3 (tRNA-yW synthesizing protein 3 homolog)
- UBB (ubiquitin B)
- UBOX5 (U-box domain containing 5)
- UBQLN1 (ubiquilin 1)
- USPL1 (ubiquitin specific peptidase like 1)
- VIPAS39 (VPS33B interacting protein, apical-basolateral polarity regulator, spe-39 homolog)
- XPNPEP3 (X-prolyl aminopeptidase 3)
- ZFAND2A (zinc finger AN1-type containing 2A)
- ZNF227 (zinc finger protein 227)
- ZNF337 (zinc finger protein 337)
- ZNF497 (zinc finger protein 497)
